carbohydrate homeostasis (GO:0033500)
Danio rerio, FishEnrichr library GO Biological Process 2018

Set type: genes annotated to a Gene Ontology biological process

Genes (35):
hnf1ba, fitm2, stk11, adra1ba, foxo1a, slc30a8, foxo6a, notch2, mcu, insrb, tfap2b, inpp5kb, tnksb, foxo4, rfx6, klhl42, inpp5ka, gck, pdx1, foxo1b, pax4, rpl11, foxo6b, igf1ra, igf1rb,
gckr, park7, foxo3a, wfs1b, foxo3b, glis3, adra1bb, ankrd55, insra, akt2
